dopaminergic neuron differentiation
Rattus norvegicus, Gene Ontology annotations

The process in which a neuroblast acquires the specialized structural and functional features of a dopaminergic neuron, a neuron that secretes dopamine.

Identifier: GO:0071542
Parent terms: is a neuron differentiation
Child terms with annotated genes: midbrain dopaminergic neuron differentiation (11)
Aspect: biological process
Evidence codes: IBA biological aspect of ancestor; IEA electronic annotation; IEP expression pattern; IMP mutant phenotype; ISO sequence orthology; ISS sequence or structural similarity

Genes annotated directly (15):
- Cdnf (cerebral dopamine neurotrophic factor): involved in, IBA
- En1 (engrailed homeobox 1): involved in, IEA
- En2 (engrailed homeobox 2): involved in, IEA
- Fgf8 (fibroblast growth factor 8): involved in, IEA; ISO
- Foxa2 (forkhead box A2): acts upstream of or within, ISO | involved in, ISS; ISO
- Htr7 (5-hydroxytryptamine receptor 7): involved in, IMP PMID:17443768
- L1cam (L1 cell adhesion molecule): involved in, IEP PMID:1350253
- Lmx1a (LIM homeobox transcription factor 1 alpha): acts upstream of or within, ISO | involved in, IEA
- Lmx1b (LIM homeobox transcription factor 1 beta): acts upstream of or within, ISO | involved in, ISO
- Lrp6 (LDL receptor related protein 6): acts upstream of or within, ISO | involved in, IEA
- Manf (mesencephalic astrocyte-derived neurotrophic factor): involved in, IBA
- Nr4a2 (nuclear receptor subfamily 4, group A, member 2): involved in, ISS; IBA; ISO
- Pitx3 (paired-like homeodomain 3): involved in, ISS; IEA; ISO
- Wnt1 (Wnt family member 1): involved in, IEA; ISO
- Wnt5a (Wnt family member 5A): acts upstream of or within, ISO | involved in, ISO

Genes annotated directly: involved in, ISO (5):
- Cxcl12 (C-X-C motif chemokine ligand 12)
- Otx2 (orthodenticle homeobox 2)
- Phox2b (paired-like homeobox 2b)
- Vegfd (vascular endothelial growth factor D)
- Sfrp1 (secreted frizzled-related protein 1)

Genes annotated directly: acts upstream of or within, ISO (7):
- Vegfa (vascular endothelial growth factor A)
- Tshr (thyroid stimulating hormone receptor)
- Rspo2 (R-spondin 2)
- Rac1 (Rac family small GTPase 1)
- Fmc1 (formation of mitochondrial complex V assembly factor 1)
- Hif1a (hypoxia inducible factor 1 subunit alpha)
- Dmrta2 (DMRT-like family A2)

Further genes annotated to more specific terms (7):
Wnt2 Wnt9b Ctnnb1 Ryk Asz1 Csnk1d Wnt3
